Organism: Homo sapiens
Source: Harmonizome dataset Phosphosite Textmining Biological Term Annotations
Set type: biological term
Association: protein-biological term associations by occurrence of biological term in abstracts of publications describing phosphosite on protein
Measurement: association by text-mining

Genes (88):
- MAPK3 (mitogen-activated protein kinase 3)
- FOXA2 (forkhead box A2)
- TNFAIP3 (TNF alpha induced protein 3)
- NFKBIA (NFKB inhibitor alpha)
- MAPK8 (mitogen-activated protein kinase 8)
- TRAF2 (TNF receptor associated factor 2)
- RPS3 (ribosomal protein S3)
- MAP3K3 (mitogen-activated protein kinase kinase kinase 3)
- ATM (ATM serine/threonine kinase)
- TBK1 (TANK binding kinase 1)
- FOXO3 (forkhead box O3)
- RELA (RELA proto-oncogene, NF-kB subunit)
- MAPK1 (mitogen-activated protein kinase 1)
- BCL10 (BCL10 immune signaling adaptor)
- STAT3 (signal transducer and activator of transcription 3)
- NCOR1 (nuclear receptor corepressor 1)
- IKBKE (inhibitor of nuclear factor kappa B kinase subunit epsilon)
- PPP2CA (protein phosphatase 2 catalytic subunit alpha)
- PRKAA1 (protein kinase AMP-activated catalytic subunit alpha 1)
- H3C1 (H3 clustered histone 1)
- CTNNB1 (catenin beta 1)
- RPS6 (ribosomal protein S6)
- MDM2 (MDM2 proto-oncogene)
- CDKN1B (cyclin dependent kinase inhibitor 1B)
- MAPK14 (mitogen-activated protein kinase 14)
- FOS (Fos proto-oncogene, AP-1 transcription factor subunit)
- NCOA3 (nuclear receptor coactivator 3)
- NFKB1 (nuclear factor kappa B subunit 1)
- TRAF1 (TNF receptor associated factor 1)
- ELAVL1 (ELAV like RNA binding protein 1)
- EIF4EBP1 (eukaryotic translation initiation factor 4E binding protein 1)
- TP73 (tumor protein p73)
- CDK1 (cyclin dependent kinase 1)
- SRC (SRC proto-oncogene, non-receptor tyrosine kinase)
- ATF2 (activating transcription factor 2)
- NFKBIB (NFKB inhibitor beta)
- CREBBP (CREB binding lysine acetyltransferase)
- SNAP23 (synaptosome associated protein 23)
- NCOR2 (nuclear receptor corepressor 2)
- CCND1 (cyclin D1)
- CHUK (component of inhibitor of nuclear factor kappa B kinase complex)
- CDKN2A (cyclin dependent kinase inhibitor 2A)
- RB1 (RB transcriptional corepressor 1)
- RPS6KA1 (ribosomal protein S6 kinase A1)
- TP63 (tumor protein p63)
- ESR1 (estrogen receptor 1)
- BBC3 (BCL2 binding component 3)
- RPS6KB1 (ribosomal protein S6 kinase B1)
- PIK3R1 (phosphoinositide-3-kinase regulatory subunit 1)
- H3-3B (H3.3 histone B)
- RAF1 (Raf-1 proto-oncogene, serine/threonine kinase)
- HTT (huntingtin)
- MAP3K14 (mitogen-activated protein kinase kinase kinase 14)
- SYK (spleen associated tyrosine kinase)
- REL (REL proto-oncogene, NF-kB subunit)
- CARD11 (caspase recruitment domain family member 11)
- AKT1 (AKT serine/threonine kinase 1)
- GSK3B (glycogen synthase kinase 3 beta)
- IRS1 (insulin receptor substrate 1)
- TLR3 (toll like receptor 3)
- PELI1 (pellino E3 ubiquitin protein ligase 1)
- DOK1 (docking protein 1)
- TP53 (tumor protein p53)
- MAP3K8 (mitogen-activated protein kinase kinase kinase 8)
- PIAS1 (protein inhibitor of activated STAT 1)
- TSC1 (TSC complex subunit 1)
- IRF7 (interferon regulatory factor 7)
- TAX1BP1 (Tax1 binding protein 1)
- XIAP (X-linked inhibitor of apoptosis)
- STAT1 (signal transducer and activator of transcription 1)
- IKBKG (inhibitor of nuclear factor kappa B kinase regulatory subunit gamma)
- PRKAA2 (protein kinase AMP-activated catalytic subunit alpha 2)
- MAP3K7 (mitogen-activated protein kinase kinase kinase 7)
- DCP1A (decapping mRNA 1A)
- NFKB2 (nuclear factor kappa B subunit 2)
- HSPB1 (heat shock protein family B (small) member 1)
- IRF3 (interferon regulatory factor 3)
- AKT2 (AKT serine/threonine kinase 2)
- BAD (BCL2 associated agonist of cell death)
- TRAF3IP2 (TRAF3 interacting protein 2)
- NKX3-2 (NK3 homeobox 2)
- TRAF4 (TNF receptor associated factor 4)
- ZC3H12A (zinc finger CCCH-type containing 12A)
- H3-3A (H3.3 histone A)
- IKBKB (inhibitor of nuclear factor kappa B kinase subunit beta)
- EGFR (epidermal growth factor receptor)
- OPTN (optineurin)
- CYLD (CYLD lysine 63 deubiquitinase)

Gene list: i-kappa-b-kinase
